# LINC02733

Organism: Homo sapiens
Source: Enrichr library lncHUB lncRNA Co-Expression
Set type: genes whose expression correlates most with the named gene across public RNA-seq samples
Resource: https://amp.pharm.mssm.edu/lnchub/

Genes (100):
- AANAT (aralkylamine N-acetyltransferase)
- AIPL1 (AIP like 1 HSP90 co-chaperone)
- AP1M1 (adaptor related protein complex 1 subunit mu 1)
- ARR3 (arrestin 3)
- BAALC (BAALC binder of MAP3K1 and KLF4)
- BEST1 (bestrophin 1)
- C12orf76 (chromosome 12 open reading frame 76)
- C9orf50 (chromosome 9 open reading frame 50)
- CABP5 (calcium binding protein 5)
- CASTOR3P (CASTOR family member 3, pseudogene)
- CDIP1 (cell death inducing p53 target 1)
- CDKL3 (cyclin dependent kinase like 3)
- CERS1 (ceramide synthase 1)
- CLCN6 (Cl-/H+ antiporter 6)
- CPLX4 (complexin 4)
- CRX (cone-rod homeobox)
- CRYAB (crystallin alpha B)
- CUEDC2 (CUE domain containing 2)
- DIPK1C (divergent protein kinase domain 1C)
- DNAJC18 (DnaJ heat shock protein family (Hsp40) member C18)
- ENO2 (enolase 2)
- FADS3 (fatty acid desaturase 3)
- FAM229B (family with sequence similarity 229 member B)
- FEZ1 (fasciculation and elongation protein zeta 1)
- FTH1 (ferritin heavy chain 1)
- GDF1 (growth differentiation factor 1)
- GET1 (guided entry of tail-anchored proteins factor 1)
- GNAT1 (G protein subunit alpha transducin 1)
- GNB3 (G protein subunit beta 3)
- GPRC5B (G protein-coupled receptor class C group 5 member B)
- GRK1 (G protein-coupled receptor kinase 1)
- GRM6 (glutamate metabotropic receptor 6)
- GUCA1A (guanylate cyclase activator 1A)
- GUCA1B (guanylate cyclase activator 1B)
- HSD11B1L (hydroxysteroid 11-beta dehydrogenase 1 like)
- IMPG1 (interphotoreceptor matrix proteoglycan 1)
- IQCK (IQ motif containing K)
- KAZN (kazrin, periplakin interacting protein)
- KCNV2 (potassium voltage-gated channel modifier subfamily V member 2)
- LACTBL1 (lactamase beta like 1)
- LRIT1 (leucine rich repeat, Ig-like and transmembrane domains 1)
- LRIT2 (leucine rich repeat, Ig-like and transmembrane domains 2)
- MCRIP1 (MAPK regulated corepressor interacting protein 1)
- MPP4 (MAGUK p55 scaffold protein 4)
- MPV17 (mitochondrial inner membrane protein MPV17)
- MVB12A (multivesicular body subunit 12A)
- NLGN1 (neuroligin 1)
- NPVF (neuropeptide VF precursor)
- NR2E3 (nuclear receptor subfamily 2 group E member 3)
- NRL (neural retina leucine zipper)
- NRSN2 (neurensin 2)
- NXNL1 (nucleoredoxin like 1)
- OC90 (otoconin 90)
- OPN1LW (opsin 1, long wave sensitive)
- OPN1MW (opsin 1, medium wave sensitive)
- OPN1MW2 (opsin 1, medium wave sensitive 2)
- OPN1MW3 (opsin 1, medium wave sensitive 3)
- PCARE (photoreceptor cilium actin regulator)
- PCBP4 (poly(rC) binding protein 4)
- PCDHGA5 (protocadherin gamma subfamily A, 5)
- PCDHGA8 (protocadherin gamma subfamily A, 8)
- PDC (phosducin)
- PDE6A (phosphodiesterase 6A)
- PDE6B (phosphodiesterase 6B)
- PDE6G (phosphodiesterase 6G)
- PDE6H (phosphodiesterase 6H)
- POU3F3 (POU class 3 homeobox 3)
- PPEF2 (protein phosphatase with EF-hand domain 2)
- PRPH2 (peripherin 2)
- PTDSS2 (phosphatidylserine synthase 2)
- RAB3IL1 (RAB3A interacting protein like 1)
- RAB41 (RAB41, member RAS oncogene family)
- RASSF4 (Ras association domain family member 4)
- RAX2 (retina and anterior neural fold homeobox 2)
- RBP3 (retinol binding protein 3)
- RCVRN (recoverin)
- RHO (rhodopsin)
- RND2 (Rho family GTPase 2)
- ROM1 (retinal outer segment membrane protein 1)
- RP1L1 (RP1 like 1)
- RRH (retinal pigment epithelium-derived rhodopsin homolog)
- RS1 (retinoschisin 1)
- RSPH14 (radial spoke head 14 homolog)
- SAG (S-antigen visual arrestin)
- SAMD7 (sterile alpha motif domain containing 7)
- SIRPA (signal regulatory protein alpha)
- SLC45A2 (solute carrier family 45 member 2)
- SMARCD3 (SWI/SNF related BAF chromatin remodeling complex subunit D3)
- TMEM239 (transmembrane protein 239)
- TSC22D4 (TSC22 domain family member 4)
- TTYH2 (tweety family member 2)
- TULP1 (TUB like protein 1)
- UBE2D4 (ubiquitin conjugating enzyme E2 D4)
- UCK1 (uridine-cytidine kinase 1)
- USE1 (unconventional SNARE in the ER 1)
- VPS37D (VPS37D subunit of ESCRT-I)
- VSX2 (visual system homeobox 2)
- VXN (vexin)
- WBP2 (WW domain binding protein 2)
- ZNF843 (zinc finger protein 843)
